# activation of cysteine-type endopeptidase activity involved in apoptotic process (GO:0006919)

Organism: Rattus norvegicus
Source: miEAA, GO Annotations indirect mature

microRNAs (12):
- rno-let-7a-5p
- rno-let-7d-5p
- rno-let-7i-5p
- rno-miR-1-3p
- rno-miR-133a-3p
- rno-miR-18a-5p
- rno-miR-21-5p
- rno-miR-221-3p
- rno-miR-222-3p
- rno-miR-24-3p
- rno-miR-27a-5p
- rno-miR-29a-3p
